Relations of Homo sapiens VCF2 in curated interaction databases, through Pathway Commons

VCF2 interacts with APBB2 (IntAct) [PMID 32814053]; ELAVL1 (BioGRID) [PMID 19322201]; HIVEP1 (BioGRID) [PMID 32296183].